Set: MP_DECREASED_CHEMICAL_NOCICEPTIVE_THRESHOLD
Species: Mus musculus
Database: MSigDB 2026.2.Mm, Mammalian Phenotype Ontology
Description: a lower than average concentration at which chemically induced pain sensation is first detectable
Exact source: MP:0008532

Members (8):
Slc12a6, Pitx3, Gria1, Grin2a, Esr2, Asic3, Gria2, Kcna1
